GOBP_POSITIVE_REGULATION_OF_BMP_SIGNALING_PATHWAY
Homo sapiens, MSigDB 2026.2.Hs, GO biological process

positive regulation of BMP signaling pathway

Exact source: GO:0030513

Members (33):
- ACVRL1 (activin A receptor like type 1)
- ARK2C (arkadia (RNF111) C-terminal like ring finger ubiquitin ligase 2C)
- BMP4 (bone morphogenetic protein 4)
- CCN1 (cellular communication network factor 1)
- CDH5 (cadherin 5)
- CRB2 (crumbs cell polarity complex component 2)
- ELAPOR2 (endosome-lysosome associated apoptosis and autophagy regulator family member 2)
- ENG (endoglin)
- FBXL15 (F-box and leucine rich repeat protein 15)
- FKBP8 (FKBP prolyl isomerase 8)
- FOXD1 (forkhead box D1)
- GATA4 (GATA binding protein 4)
- GDF2 (growth differentiation factor 2)
- GDF5 (growth differentiation factor 5)
- HES5 (hes family bHLH transcription factor 5)
- ILK (integrin linked kinase)
- KCP (kielin cysteine rich BMP regulator)
- KDR (kinase insert domain receptor)
- MIR140 (microRNA 140)
- MIR20A (microRNA 20a)
- NGLY1 (N-glycanase 1)
- NOTCH1 (notch receptor 1)
- NUMA1 (nuclear mitotic apparatus protein 1)
- PPP1R8 (protein phosphatase 1 regulatory subunit 8)
- RBPJ (recombination signal binding protein for immunoglobulin kappa J region)
- SCUBE3 (signal peptide, CUB domain and EGF like domain containing 3)
- SMAD2 (SMAD family member 2)
- SMAD5-AS1 (SMAD5 antisense RNA 1)
- SOX11 (SRY-box transcription factor 11)
- SULF1 (sulfatase 1)
- TBX20 (T-box transcription factor 20)
- UBE2O (ubiquitin conjugating enzyme E2 O)
- ZNF423 (zinc finger protein 423)
